SIAH2 (Homo sapiens): relations recorded in curated interaction databases

SIAH2 interacts with AFF1 (BioGRID/HPRD) [PMID 15221006]; AKAP1 (BioGRID) [PMID 18323779]; AKR1C3 (BioGRID) [PMID 26160177]; AR (IntAct/BioGRID) [PMID 23518348, 28549433, 33937036]; ATN1 (IntAct/BioGRID/HPRD) [PMID 16713569]; CACYBP (IntAct/HPRD) [PMID 11389839]; CCAR2 (BioGRID) [PMID 35913115]; CCBE1 (IntAct/BioGRID) [PMID 21988832]; CCNT1 (BioGRID) [PMID 35524561]; CD274 (BioGRID) [PMID 35154166]; CEBPD (BioGRID) [PMID 22037769]; CHEK2 (BioGRID) [PMID 26751770]; CUL4B (BioGRID) [PMID 30945288]; DCC (BIND/BioGRID/HPRD) [PMID 9334332, 9858595]; DLD (BioGRID) [PMID 26186194]; DLST (BioGRID) [PMID 15466852, 30771432]; DYRK2 (BioGRID) [PMID 22878263]; EAF2 (BioGRID) [PMID 27058417]; EEF1D (BioGRID) [PMID 21988832]; EGLN1 (BioGRID) [PMID 15210114, 16958618]; EGLN2 (BioGRID) [PMID 15210114, 16958618]; EGLN3 (BioGRID) [PMID 15210114, 16958618, 25202994]; EP300 (BioGRID) [PMID 30063986]; FLNC (BioGRID) [PMID 30063986]; HDAC3 (BioGRID) [PMID 20691163].
SIAH2 interacts with HIPK2 (BioGRID) [PMID 19043406, 25313037]; HIPK3 (IntAct/BioGRID/HPRD) [PMID 15231748]; HMOX1 (BioGRID) [PMID 32042051]; HSPA5 (BioGRID) [PMID 32206096]; KAT2B (BioGRID) [PMID 23044042]; KAT5 (BioGRID) [PMID 23044042]; LATS1 (IntAct/DIP) [PMID 25438054]; LATS2 (IntAct/DIP/BioGRID) [PMID 25438054, 27030211]; MCM2 (BioGRID) [PMID 25963833]; MYD88 (IntAct/BioGRID) [PMID 21988832]; NCOR1 (IntAct) [PMID 23518348]; NFE2L2 (BioGRID) [PMID 23645672]; NRF1 (BioGRID) [PMID 30833558]; OGDH (IntAct/DIP) [PMID 25438054]; OGDHL (IntAct/DIP) [PMID 25438054]; OPRD1 (BioGRID) [PMID 23840749]; OPRK1 (IntAct/BioGRID) [PMID 23840749]; OPRM1 (IntAct/BioGRID) [PMID 23840749]; PEG10 (BioGRID/HPRD) [PMID 12810624]; PEG3 (BioGRID/HPRD) [PMID 10681424]; PIAS1 (BioGRID) [PMID 17533377, 27485016]; PIAS2 (BioGRID) [PMID 17533377]; PIAS3 (BioGRID) [PMID 17533377]; PIWIL2 (BioGRID) [PMID 29555935]; PLCE1 (BioGRID) [PMID 17998205].
SIAH2 interacts with PLK3 (BioGRID) [PMID 28515325]; PML (BioGRID) [PMID 14645235]; POU2AF1 (HPRD) [PMID 11483518]; PPP1CC (BioGRID) [PMID 17683050]; PPP1R12A (BioGRID) [PMID 19744480]; PPP1R13B (BioGRID) [PMID 23644657]; PRICKLE3 (IntAct/BioGRID) [PMID 28514442, 33961781]; PRR20A (BioGRID) [PMID 28514442, 33961781]; PRR20B (BioGRID) [PMID 28514442, 33961781]; PRR20C (BioGRID) [PMID 28514442, 33961781]; PRR20D (BioGRID) [PMID 28514442, 33961781]; PRR20E (IntAct/BioGRID) [PMID 28514442, 33961781]; PSMD4 (BioGRID) [PMID 19240029, 22350919]; RBBP8 (BioGRID/HPRD) [PMID 14654780, 36155803]; SENP7 (BioGRID) [PMID 31825833]; SETD2 (BioGRID) [PMID 21988832]; SH3RF1 (IntAct/DIP/BioGRID) [PMID 21586138, 25438054]; SH3RF3 (IntAct/DIP) [PMID 25438054]; SIAH1 (IntAct/BioGRID) [PMID 16899216, 26186194, 28514442, 33961781]; SIAH3 (BioGRID) [PMID 36307912]; SKI (BioGRID) [PMID 20691163]; SLFN11 (BioGRID) [PMID 33536335]; SNCA (BioGRID) [PMID 15064394, 18070888, 19224863, 22065755]; SNCAIP (BioGRID) [PMID 16174773]; SPRY2 (BioGRID) [PMID 16888801].
SIAH2 interacts with STAT3 (BioGRID) [PMID 21988832]; SYP (HPRD) [PMID 11786535]; TES (BioGRID) [PMID 30063986]; TINF2 (BioGRID) [PMID 22064479]; TNK2 (BioGRID) [PMID 23208506]; TOP3B (BioGRID) [PMID 35748872]; TP53BP2 (BioGRID) [PMID 23644657]; TPX2 (BioGRID) [PMID 17716627]; TRAF2 (BioGRID/HPRD) [PMID 12411493]; TYK2 (BioGRID) [PMID 24833526]; UBE2D1 (BioGRID) [PMID 18070888, 19240029, 26160177]; UBE2D2 (BioGRID) [PMID 16174773, 19224863, 22065755, 23695783]; UBE2D3 (BioGRID) [PMID 23695783, 23891150, 30833558, 35913115]; UBE2I (BIND/BioGRID) [PMID 9334332, 17533377, 21988832]; UBE2L6 (BioGRID/HPRD) [PMID 11786535]; UBE2N (BioGRID) [PMID 23695783]; UBE2V2 (BioGRID) [PMID 23695783]; USP13 (BioGRID) [PMID 21659512]; USP19 (BioGRID) [PMID 22128162, 23500468]; VAV1 (BioGRID/HPRD) [PMID 10207103]; XAF1 (BioGRID) [PMID 25313037]; ZYX (BioGRID) [PMID 27030211].
SIAH2 is in a complex with LATS2 (CORUM) [PMID 27030211]; ZYX (CORUM) [PMID 27030211].